Organism: Xenopus laevis
Source: Gene Ontology annotations
Aspect: biological process
Evidence codes: ISS sequence or structural similarity

Genes annotated directly (1):
- tpi1.S (triosephosphate isomerase 1 S homeolog): acts upstream of or within, ISS

GO term: methylglyoxal biosynthetic process
The chemical reactions and pathways resulting in the formation of methylglyoxal, CH3-CO-CHO, the aldehyde of pyruvic acid.
Identifier: GO:0019242
Synonyms: methylglyoxal anabolism; methylglyoxal biosynthesis; methylglyoxal formation; methylglyoxal synthesis
Parent terms: is a methylglyoxal metabolic process; is a ketone biosynthetic process; is a aldehyde biosynthetic process
